Organism: Mus musculus
Source: Alliance of Genome Resources disease annotations
Evidence codes: IEA electronic annotation

Associated genes (11):
- Aplp1 (amyloid beta precursor like protein 1): implicated via orthology, IEA based on Appl (Dme)
- Aplp2 (amyloid beta precursor-like protein 2): implicated via orthology, IEA based on Appl (Dme)
- App (amyloid beta precursor protein): implicated via orthology, IEA based on APP (Hsa), Appl (Dme)
- Bace1 (beta-site APP cleaving enzyme 1): implicated via orthology, IEA based on BACE1 (Hsa)
- Klc1 (kinesin light chain 1): implicated via orthology, IEA based on Klc (Dme)
- Klc2 (kinesin light chain 2): implicated via orthology, IEA based on Klc (Dme)
- Klc3 (kinesin light chain 3): implicated via orthology, IEA based on Klc (Dme)
- Klc4 (kinesin light chain 4): implicated via orthology, IEA based on Klc (Dme)
- Mapt (microtubule-associated protein tau): implicated via orthology, IEA based on MAPT (Hsa)
- Mpo (myeloperoxidase): implicated via orthology, IEA based on MPO (Hsa)
- Plau (plasminogen activator, urokinase): implicated via orthology, IEA based on PLAU (Hsa)

Disease: Alzheimer's disease 1
An Alzheimer's disease that has material basis in mutation heterozygous mutation in the APP gene, which encodes the amyloid precursor protein, on chromosome 21q21.
Identifier: DOID:0080348
Synonyms: AD1; Alzheimer's disease 1, early onset; Alzheimer's Disease Type 1; Alzheimer disease 1; Alzheimer disease type 1; early-onset familial form of Alzheimer disease
Parent terms: is a autosomal dominant disease; is a Alzheimer's disease
